Gene set: PMC7981264-NIHMS1666748-supplement-1666748 Supp Data11.xlsx-Terms With Genes Up Grade UCEC-Symbol
Species: Homo sapiens
Database: Enrichr library Rummagene signatures
Study: PMC7981264
Set type: gene sets mined from supplementary tables of open-access papers
Resource: https://rummagene.com/

Labelled up (221):
EIF2S1, MAPRE1, AURKA, GLS, CDK1, CMPK2, EIF1, ITGAL, ACTG2, POLRMT, LMNB1, STMN1, FUBP1, PFN1, C1QA, IRF4, HSPD1, SMARCA4, SUZ12, NUCLEOLIN, PDK1, GBP1, MKI67, BTK, PTPRD,
NAPRT, CAD, RPE, MAFG, RPS27, HSP90AB3P, HNRNPAB, JUND, APOBEC3G, MT2A, MCM4, GFPT1, NDUFAF7, PDIA6, TOP2A, STAT4, CHD8, HSPA9, DAXX, HIRIP3, APOE, SKI, DOCK2, CACYBP, NCOA4,
ALDOC, ASAP1, RPEL1, GTF2I, PLK1, NME4, SOD1, CFL1, ACTA1, STUB1, FABP3, EPS15, KIF2C, EIF3E, CBS, UBA1, APOBEC3D, LPIN3, TYMP, CALR, MKNK1, WDR44, EIF2S2, VCAM1, ASNS,
SETSIP, UCHL1, DCK, CCNB2, MTRR, GBP2, YWHAB, EIF5, CENPF, TPK1, IMPDH1, TAOK3, SAR1A, SCO2, HSPA5, THBS1, FGA, EIF4H, RGS10, DLST, BAK1, CCNB1, GRB2, XPO1, ELOC,
ECT2, FYB1, EIF2S3B, VASP, APOBEC3H, EIF2S3, HSP90AB1, PCNA, RFC4, EEF1D, NFYA, RRAGC, PDXP, STAT1, ASF1A, SASS6, SAR1B, NCKAP1L, EHMT2, BLVRB, CDKAL1, C1QB, OAS2, HEBP1, DOK2,
GMNN, DHCR24, PTPRF, CRABP1, CEBPB, GLUD1, CDK2, IMPDH2, ANLN, PLEK, HPRT1, MTHFD2L, CDC20, RIF1, WARS1, ATG2A, UBE2T, PSME1, LCP2, ICAM1, ASPM, PRDX1, CDKN1B, ACP5, ACTG1,
MAP4K1, PYCR2, SET, TESK2, ETS1, CCL5, ADI1, GBP3, ACAP1, GRK2, SAMSN1, MTHFD2, MT1X, UBE2C, LIG1, MAP4, ARHGEF2, CCNA2, SUB1, GPX4, ACAA1, DCP1A, MDC1, HAT1, RRM2,
SPP1, EPB41L5, YWHAG, PSPH, PPIG, TTK, PIK3AP1, INPP5D, TPX2, NDUFAF3, CAPG, BIN2, MSH6, SIPA1, ECH1, PDE4A, TOP1, GRK6, CALU, GON4L, NT5C2, DOT1L, PYCR1, ATAD2, SRCAP,
AAMP, NDRG1, YY1AP1, HEPHL1, THBS2, EIF5B, CD38, APOBEC3F, TOPBP1, FAF1, APOBEC3B, YWHAZ, SRRM1, PBK, PRKCA, OPLAH, GLUD2, CTSA, PRKDC, ADA, EIF2AK2
